# microtubule bundle (GO:0097427)

Organism: Homo sapiens
Source: miEAA, GO Annotations indirect mature

microRNAs (126):
- hsa-miR-1208
- hsa-miR-124-3p
- hsa-miR-1252-5p
- hsa-miR-1277-5p
- hsa-miR-128-3p
- hsa-miR-1343-5p
- hsa-miR-149-3p
- hsa-miR-16-5p
- hsa-miR-17-3p
- hsa-miR-181a-3p
- hsa-miR-181a-5p
- hsa-miR-1909-3p
- hsa-miR-190a-3p
- hsa-miR-190a-5p
- hsa-miR-1911-3p
- hsa-miR-193b-3p
- hsa-miR-1972
- hsa-miR-204-5p
- hsa-miR-211-3p
- hsa-miR-211-5p
- hsa-miR-2110
- hsa-miR-215-3p
- hsa-miR-216a-3p
- hsa-miR-2467-3p
- hsa-miR-2467-5p
- hsa-miR-25-3p
- hsa-miR-26b-5p
- hsa-miR-296-3p
- hsa-miR-302a-3p
- hsa-miR-302b-3p
- hsa-miR-302c-3p
- hsa-miR-302d-3p
- hsa-miR-302e
- hsa-miR-3150a-3p
- hsa-miR-3186-3p
- hsa-miR-32-5p
- hsa-miR-3202
- hsa-miR-320a-3p
- hsa-miR-328-5p
- hsa-miR-329-3p
- hsa-miR-335-5p
- hsa-miR-34a-5p
- hsa-miR-3606-3p
- hsa-miR-362-3p
- hsa-miR-363-3p
- hsa-miR-367-3p
- hsa-miR-3681-3p
- hsa-miR-372-3p
- hsa-miR-373-3p
- hsa-miR-377-3p
- hsa-miR-382-5p
- hsa-miR-410-3p
- hsa-miR-4271
- hsa-miR-4436b-3p
- hsa-miR-4446-5p
- hsa-miR-4466
- hsa-miR-4489
- hsa-miR-450a-2-3p
- hsa-miR-455-3p
- hsa-miR-4632-5p
- hsa-miR-4635
- hsa-miR-4722-5p
- hsa-miR-4725-3p
- hsa-miR-4728-5p
- hsa-miR-4755-5p
- hsa-miR-4761-3p
- hsa-miR-4767
- hsa-miR-5006-3p
- hsa-miR-5011-5p
- hsa-miR-513a-3p
- hsa-miR-513c-3p
- hsa-miR-519a-3p
- hsa-miR-519b-3p
- hsa-miR-519c-3p
- hsa-miR-520a-3p
- hsa-miR-520b-3p
- hsa-miR-520c-3p
- hsa-miR-520d-3p
- hsa-miR-520e-3p
- hsa-miR-526b-5p
- hsa-miR-543
- hsa-miR-548c-3p
- hsa-miR-5589-3p
- hsa-miR-578
- hsa-miR-6132
- hsa-miR-623
- hsa-miR-639
- hsa-miR-6721-5p
- hsa-miR-6722-3p
- hsa-miR-6735-5p
- hsa-miR-675-5p
- hsa-miR-6753-5p
- hsa-miR-6760-3p
- hsa-miR-6763-5p
- hsa-miR-6773-3p
- hsa-miR-6774-5p
- hsa-miR-6780b-5p
- hsa-miR-6781-5p
- hsa-miR-6785-5p
- hsa-miR-6795-5p
- hsa-miR-6805-5p
- hsa-miR-6810-5p
- hsa-miR-6816-3p
- hsa-miR-6823-5p
- hsa-miR-6825-5p
- hsa-miR-6832-3p
- hsa-miR-6836-5p
- hsa-miR-6846-5p
- hsa-miR-6848-5p
- hsa-miR-6857-5p
- hsa-miR-6879-5p
- hsa-miR-6883-5p
- hsa-miR-6887-5p
- hsa-miR-7112-3p
- hsa-miR-7112-5p
- hsa-miR-7113-5p
- hsa-miR-7151-5p
- hsa-miR-7515
- hsa-miR-760
- hsa-miR-7843-5p
- hsa-miR-92a-1-5p
- hsa-miR-92a-3p
- hsa-miR-92b-3p
- hsa-miR-93-5p
- hsa-miR-939-5p
- hsa-miR-99a-5p
